# clathrin coat disassembly

Organism: Dictyostelium discoideum
Source: Gene Ontology annotations
Aspect: biological process
Evidence codes: IBA biological aspect of ancestor

The disaggregation of a clathrin coat into its constituent components; results in stripping or removing the clathrin coat from clathrin-coated vesicles (CCV) before fusing with their targets. CVVs transport cargo from plasma membrane and trans-Golgi to the endosomal system.

Genes annotated directly (1):
- DDB_G0276447 (BAR domain-containing protein): involved in, IBA

Identifier: GO:0072318
Synonyms: clathrin-coat disassembly; clathrin-coat uncoating; clathrin-coated vesicle uncoating
Parent terms: is a vesicle uncoating; part of clathrin-dependent endocytosis
